# ZNF235 (zinc finger protein 235)

Organism: Homo sapiens
Source: ChEA3 tissue library, lymphatic
Content: genes co-expressed with the factor in samples of this tissue

Co-expressed genes (300):
DNAJC24, HEATR5B, ZNF540, SYCP3, SPP2, MAP3K4, RP11-1012A1.4, SLC16A4, CEP19, FTH1P9, OR2E1P, RP11-756D7.1, RP11-817O13.1, PKD2L1, TAAR7P, TOMM22P3, RP11-10A7.1, RP11-397A15.4, MED13P1, RPL7P21, RP11-1360M22.10, OR5BS1, GALK2, RP11-556G22.1, DNM1P24,
RP11-61G24.1, LL22NC03-84E4.8, RP11-10F11.4, RP11-380D15.2, CTC-575C13.3, FAM90A22, FRRS1, TRDJ1, ZNF420, RP11-550A9.1, RFC3P1, AC063979.1, RP5-837O21.8, AL133475.1, AC006328.9, ZYXP1, RP11-54P19.1, RP11-521F1.1, DEFA11P, RP11-1072C15.7, XXBAC-BPG16N22.5, PIGPP4, RP11-669M2.2, RP11-489M13.2, AC011233.2,
CTA-369K23.1, HSFY6P, MTCO2P7, MTND1P29, RP11-284H12.1, RP11-488I4.2, RP11-510D21.2, RP11-774G5.1, RP3-388N15.2, SNRPFP3, USP9YP19, RP11-147B8.2, RP11-5P18.11, AP000445.2, RP11-703P11.1, RP11-10A14.8, RP11-552J9.13, AC009491.1, MTND6P1, RP11-573M3.4, XXBAC-BPG118E17.10, RP11-796L2.1, RP11-782E2.2, RP11-1072N2.4, TUBBP11,
TRIM60P11Y, MTND1P31, RP11-480D4.5, OR4K4P, AE000659.41, AC099799.1, SLC2AXP1, RP11-390C19.1, RP4-775C13.2, MTND6P33, MTND1P33, RP1-197J16.1, RP11-657G5.2, RP3-380C13.2, RPL32P14, AC053503.2, RP11-700E23.3, CTD-2151A2.2, PHKBP2, BTG4P1, OR6C73P, CDY11P, ARAFP3, RPS11P5, USP17L5,
ZFP91-CNTF, AC009947.2, RP6-166C19.22, AC007557.5, AC062016.3, AC097463.2, RP11-401E14.3, CTA-21C21.1, CTC-281M20.3, SEPTIN14P21, RP11-24P24.1, RP11-131K17.1, RPL23AP76, USP17L27, USP17L28, USP17L29, USP17L30, RP11-639F1.1, RP11-768G3.1, RP11-359P18.5, SERPINA7P1, HIGD1AP5, IGHVII-15-1, RP11-292K15.1, ABC8-43014700C16.1,
AC004386.3, AC005042.1, AC005176.3, AC006366.3, AC006390.4, AC006499.9, AC006989.2, AC007322.5, AC007967.2, AC008622.1, AC008641.1, AC009121.1, AC009161.1, AC010086.5, AC010141.6, AC010518.2, AC011380.1, AC012363.1, AC016734.1, AC018902.1, AC022210.1, AC026185.1, AC026449.1, AC055866.1, AC063956.1,
AC063956.2, AC069499.1, AC073130.2, AC074033.1, AC087651.1, AC091304.1, AC098784.1, AC104581.1, AC105009.1, AC107399.1, AC126407.1, AC137527.2, AF228730.5, AJ239318.1, AL049872.1, AL050303.12, AL135842.1, AL138751.1, AL158839.1, AL162426.1, AL353997.11, AL356135.1, AL645922.1, AP001888.1, BRK1P2,
CDY19P, CDY8P, CH17-184J24.2, CH17-184J24.3, CH17-184J24.4, CH17-184J24.5, CH17-220P3.1, CH17-220P3.2, CH17-220P3.3, CR753845.1, CR759815.1, CR847794.1, CT476828.1, CT476828.10, CT476828.12, CT476828.13, CT476828.14, CT476828.15, CT476828.16, CT476828.17, CT476828.18, CT476828.19, CT476828.2, CT476828.23, CT476828.24,
CT476828.25, CT476828.3, CT476828.4, CT476828.6, CT476828.7, CT476828.8, CT476828.9, CT47A10, CT47A2, CT47A3, CT47A4, CT47A5, CT47A8, CT47A9, CTC-360J11.6, CTC-394G3.1, CTD-2031P19.4, CTD-2057D4.2, CTD-2151L9.2, CTD-2331H12.9, CTD-2351A8.1, CTD-2579N5.4, DUX4L1, DUX4L2, DUX4L3,
DBET, DUX4L5, DUX4L6, DUX4L7, DUX4L8, FABP5P13, FAM90A18, FAM90A19, GAGE12C, GAGE12D, GRAMD4P6, GS1-383H3.6, GU182339.6, GU182343.7, GU182354.3, GU182354.5, GU182358.3, HMGB1P22, HMGN1P32, HNRNPDLP3, HPRT1P3, IGHD1-1, IGHD1-14, IGHD1-20, IGHD1-26,
IGHD1-7, IGHD1OR15-1A, IGHD1OR15-1B, IGHD2-21, IGHD4-11, IGHD4-17, IGHD4-23, IGHD4-4, IGHD4OR15-4A, IGHD4OR15-4B, IGHD5-12, IGHD5-18, IGHD5-24, IGHD5-5, IGHD5OR15-5A, IGHD5OR15-5B, IGHD6-13, IGHD6-19, IGHD6-25, IGHD6-6, IGHD7-27, IGHVII-1-1, IGHVII-65-1, IGHVII-67-1, IGHVIII-22-2,
IGHVIII-5-2, IGKV3-25, ISCUP1, KB-1410C5.4, KRTAP19-11P, KRTAP8-2P, KSR1P1, MICG, MRPS18BP1, MTCO2P24, MTCO2P4, MTCO3P30, MTCO3P46, MTCYBP6, MTND1P1, MTND1P12, MTND2P3, MTND3P20, MTND3P3, MTND4LP19, MTND4LP20, MTND4LP25, MTND4P28, MTND5P22, MTND5P34
